Gene list: BL8261 (PPIG)
Species: Homo sapiens
Database: Harmonizome dataset NURSA Protein Complexes
Set type: protein complex
Association: protein-protein complex associations by identification of protein in complex recovered using IP-MS
Measurement: protein complex by immuno-precipitation followed by mass spectrometry

Genes (107):
EXOSC10, HSPB1, HSPA2, NUMA1, FLACC1, PCMTD1, TPD52, TUBA3E, TRIM39, MAFF, DBT, MTREX, KIF14, HECTD3, HNRNPR, CCT2, PIK3R4, EXOSC2, CELSR1, TRIP13, EEF1A1, HSPA8, PRDX1, RECQL, HNRNPU,
PCBP1, KDM1A, TRIM21, TRMT6, POLR1C, NDRG1, NF1, EEF1A2, PCBP2, RPS3A, LMNA, HDAC1, RFC3, NES, RPL13, RPLP0, WRNIP1, RUVBL2, RPL8, RPL7, RPS4X, ZMYM2, RPS3, LPIN1, MSL3,
PIK3CA, UVRAG, SMCHD1, HSPA1L, TUBB6, RFC4, TXLNA, PLIN3, POLDIP3, RPS8, HSPA1A, TUBA1C, UBQLN4, MYH11, EDF1, ZFC3H1, FLNA, VIM, TPD52L2, ACTG1, UBE3B, HDLBP, RPL11, HSP90AB1, KDM5A,
TOP2A, RPLP2, RFC2, SMAD9, CPD, EIF4A2, DCD, NUCLEOLIN, NPM1, HSPA1B, CEP135, UBQLN1, PBRM1, MORF4L1, SIN3B, PHF12, TUBB2A, TUBB, TOP2B, PIK3C3, TXNRD1, EMSY, HSPA5, PCMT1, HSPA6,
TUBB4B, HSP90AA1, BCL7C, SORBS3, ACTG2, DNAJC9, BLM
